# SK-LMS-1

Organism: Homo sapiens
Source: Harmonizome dataset COSMIC Cell Line Gene Mutation Profiles
Set type: cell line
Association: gene-cell line associations by mutation of gene in cell line
Measurement: gene mutation by data aggregation

Genes (253):
AADACL4, ABCA13, ABCB9, ABCC3, ADAD2, ADAMDEC1, ADAMTS9, ADAMTSL2, AHCTF1, AMDHD1, AMHR2, ANK1, ANLN, APOBEC3G, ART4, ASB1, ATP10A, ATP6V0A4, B3GNT4, B4GALT4, BAIAP3, BCAS2, BCL2L1, BCOR, BMP1,
BOD1L1, BOK, BPIFA1, BRMS1L, C2CD2L, CACNA1B, CACNA1D, CATSPERB, CDC42BPA, CDC7, CDK3, CECR2, CES2, CFAP144, CGN, CGNL1, CHD7, CHMP3, CIDEA, CLEC4E, CLMP, CMTM5, CNKSR1, COG3, COL18A1,
CPB1, CRHR1, CRNN, CSH1, CTAGE1, CYP3A43, CYP4F11, CYP4F8, DHRS11, DHX29, DLD, DNTTIP2, DPH2, DRC7, DYNC1H1, DYSF, EGLN2, EIF2AK4, ELAVL2, EMILIN3, ENAM, EPB41L4A, EPS15, ERN1, EYS,
F13A1, FAAH, FAM120C, FAM135B, FARP1, FBXO24, FGD5, FLNC, FNDC3B, FREM3, FSIP1, GAK, GARIN4, GDPD1, GJC1, GNG5, GORASP2, GPAT4, GPS1, GPSM1, GREB1, HDDC2, HDHD5, HMCN1, HYAL1,
IL31, INTS1, IRAK1, ITGA1, ITIH1, JMJD1C, KBTBD6, KBTBD7, KCNH2, KIF1B, KLHL29, KLRK1, KPNA3, KRT38, KYAT3, LAMB2, LAPTM5, LILRB5, LRG1, LRRIQ1, LTBP2, MAML2, MAPK1, MCOLN1, MDC1,
MGAT5B, MKI67, MOXD1, MTFR1, MTIF3, MUC16, MUC2, MUC4, MUC6, MYH13, MYH7, MYO3B, NBPF3, NEBL, NEK10, NF1, NOTCH3, NPHP3, NTNG2, NUP214, NUTM2G, OBSCN, OGN, OR13F1, OR5AK2,
OR6T1, OR8H2, OR8K5, OSGIN2, OVCH2, PARVB, PC, PCDHAC2, PCDHB10, PCSK5, PEPD, PGK1, PLEKHA4, PLK2, PLOD2, PNPLA8, PPM1G, PRDM9, PRKCZ, PSG1, PSG11, PTPRJ, PTPRU, PZP, RAPH1,
RBM23, RDH13, RFPL2, RNF17, RNF212, RNPEPL1, ROBO2, RPS4XP21, RREB1, RSPH1, SALL1, SBF1, SCAI, SCIN, SDSL, SEC16A, SH3BP1, SLC10A4, SLC17A2, SLCO1C1, SORCS2, SORL1, SOX5, SOX7, SOX8,
SPATA20, SPATA24, SPSB4, ST14, STXBP3, SUPT6H, SUSD6, SVIL, SYT8, TAS1R3, TCF4, TCP10L3, TDRD9, TEX15, TGM3, THBS3, TIGD7, TIMELESS, TINAG, TLL2, TMEM131L, TMEM87B, TNFRSF1B, TP53, TP53BP1,
TPO, TRIM66, TRPM1, TRPM4, TSSK2, TTLL12, TTLL13, UNC80, USP38, USP6, UTP3, UTS2R, WDR19, WNT8A, YME1L1, ZC3H7A, ZFR, ZFYVE28, ZIC4, ZNF10, ZNF112, ZNF117, ZNF143, ZNF490, ZNF717,
ZNF721, ZNF8, ZSCAN5DP
